Organism: Candida tropicalis MYA-3404
Source: Gene Ontology annotations
Aspect: cellular component
Evidence codes: IEA electronic annotation

Genes annotated directly: located in, IEA (5):
BNI1, RGA2, IQG1, BNR1, MYO1

GO term: cellular bud neck contractile ring
A contractile ring, i.e. a cytoskeletal structure composed of actin filaments and myosin, that forms beneath the plasma membrane at the mother-bud neck in mitotic cells that divide by budding in preparation for completing cytokinesis. An example of this structure is found in Saccharomyces cerevisiae.
Identifier: GO:0000142
Synonyms: neck ring
Parent terms: is a mitotic actomyosin contractile ring; part of cellular bud neck
